Disease: dilated cardiomyopathy 10Q
Species: Rattus norvegicus
Database: Rat Genome Database disease ontology annotations
Description: A dilated cardiomyopathy characterized by diminished left ventricular ejection fraction (LVEF) and dilated ventricles with endocardial thickening and interstitial fibrosis.
Identifier: DOID:9009445
Synonyms: CARDIOMYOPATHY, DILATED, 1QQ; CMD1QQ
Parent terms: is a dilated cardiomyopathy
Evidence codes: ISO sequence orthology

Genes annotated directly (1):
- C16h10orf71 (similar to human chromosome 10 open reading frame 71): ISO from ClinVar PMID:25741868
